Organism: Mus musculus
Source: RegNetwork

Targets (392):
9430038I01Rik, 9630014M24Rik, A230051N06Rik, Abcf2, Abhd17c, Abhd2, Ace, Acot12, Actg1, Actr1a, Actr3, Adamts8, Adcyap1r1, Add1, Adipor2, Agbl4, AI118078, AI854703, Alx1, Amer1, Appbp2, Arhgap32, Arhgap9, Arhgef12, Arl2bp,
Armc1, Arpp21, Ash1l, Asphd1, Atat1, Atf3, Atg101, Atoh8, Atrn, Atxn1l, Atxn7l3, Atxn7l3b, AY761184, B3glct, Bach2, Bahd1, Baz2a, Bbc3, BC030867, Bcl3, Begain, Brat1, Brd3, Brpf1, Bsdc1,
Btaf1, BY080835, C1qtnf6, Ca9, Cadm2, Camk2n2, Capza1, Cbln3, Ccar2, Ccdc14, Ccn2, Cd244a, Cd79a, Cdc25a, Cds2, Celsr2, Cep41, Cep85, Chd9, Chmp4b, Chpf, Cldn12, Clint1, Clock, Clpb,
Cmtm7, Cnih2, Cnot12, Cntfr, Cntn6, Copg1, Cops7b, Crb1, Crb3, Crot, Cry2, Ctdnep1, Ctdsp2, Cul1, Cyp27a1, Cyth1, D430041D05Rik, Dad1, Dag1, Dapk2, Dcaf7, Dchs1, Dcun1d4, Defa29, Dlgap4,
Dmtn, Dnaja3, Dnajb2, Dnm1, Dok4, Dpagt1, Dpcd, Drg1, Dtx2, Dusp23, Dynlt1b, Ebf4, Efnb3, Egln1, Elmo2, Elovl6, Emc10, Emcn, Enkd1, Epb41, Eps8l1, Ermap, Ern1, Esrrb, Etnk1,
Etv6, Exo5, Fam220a, Fam53c, Fbxw8, Fis1, Fkbp4, Folr1, Foxi1, Foxn2, Fundc1, Fzd1, Gabrb3, Gal3st1, Gapt, Gba2, Gfi1b, Ghrl, Glmp, Gls, Gm4567, Gm5891, Gns, Gphn, Gprc5d,
Gpx6, Grin1, Gucy2f, H2al1k, Hand1, Hcfc1r1, Hdgfl2, Hectd1, Hmga2, Hoxd9, Hpcal4, Hsf5, Igf2bp2, Ino80, Inpp5a, Itpr2, Itsn1, Izumo4, Kbtbd4, Kcnc1, Kcnh3, Kirrel1, Klf6, Klf8, Lama1,
Lamtor1, Laptm5, Lcn10, Ldb1, Lin28b, Lman1l, Lman2l, Lrp4, Lrrc46, Lxn, Lyzl4, Lzts3, Man1a, Mapk7, Mctp1, Mdga1, Mecp2, Mef2d, Men1, Mfrp, Mga, Mgat5b, Mgst3, Mllt3, Mpz,
Mre11a, Msi2, Mtf1, Mthfr, Myo10, Myo18a, Naa60, Naga, Nat6, Nbea, Ncor1, Nelfe, Neu2, Nfic, Ngef, Nhlh1, Nhsl3, Nkain4, Nlrp3, Nmnat2, Nova1, Npas3, Nr2e1, Nrf1, Nsun5,
Nucb1, Onecut2, Ophn1, Osbp, P4htm, Pak1, Pakap, Pank3, Pax3, Pcnx1, Pcnx3, Pde7a, Peg10, Phactr3, Phaf1, Phf21a, Pin1, Pipox, Plec, Plekha4, Plekhm3, Plod3, Plxnc1, Pnma8a, Pold4,
Pou6f1, Ppp2r1a, Ppp3r1, Ppp6c, Pprc1, Ppt2, Prpf3, Prr13, Pten, Ptms, Ptpn14, Qki, Rab8b, Rabgap1l, Racgap1, Rapgef2, Rbm4b, Rbpms, Rc3h1, Rcan3, Relb, Rgs14, Ric1, Rif1, Ring1,
Rnf4, Rusc2, Sar1b, Sbno1, Scn11a, Scn3a, Scn8a, Sema4c, Sema4g, Senp7, Serpinf2, Sertad3, Sf1, Sgsm2, Sh2d4a, Shisal1, Skap1, Slain2, Slc16a11, Slc16a2, Slc23a2, Slc25a25, Slc25a44, Slc30a8, Slc35b2,
Slc39a14, Slc41a1, Slc45a3, Smdt1, Smg1, Smurf2, Snrk, Snx3, Sox12, Sox5, Sp100, Spata18, Spata6, Spats1, Srp68, Srpk1, Srsf4, Sspn, St8sia2, Stc1, Stk10, Stk35, Stk36, Stoml2, Strip1,
Stx5a, Stxbp5, Susd6, Syngr1, Taco1, Tagln, Taok1, Taok2, Tardbp, Tbc1d25, Tbc1d31, Tceanc2, Tesmin, Tex264, Thtpa, Tial1, Tigar, Timp2, Tlcd1, Tm2d2, Tmcc2, Tmed8, Tmem151a, Tmem151b, Tmem86a,
Tmem87b, Tmprss6, Tnrc6a, Tnrc6b, Tor1b, Tpcn1, Trim3, Trp53, Tsc22d3, Ttbk1, Ttc28, Tub, Tut7, Txnrd3, Ubfd1, Unc5b, Upf2, Usf2, Usp37, Usp8, Uxt, Vat1, Vps26a, Vwa3b, Vwc2l,
Wdtc1, Wnk1, Wnt10b, Xcl1, Ypel4, Ythdc1, Ywhag, Zbtb39, Zdhhc5, Zer1, Zfhx2, Zfhx4, Zfp653, Zfp691, Zfp710, Zfp91, Zmat2

Regulator: mmu-miR-485-5p
